PFOCR Pathways 2023
Organism: Homo sapiens
Source: Enrichr
Each entry lists genes read from a pathway figure of a published paper.

PMC6647379 F3: FAS, HMGCR, CAR9, CA9, CD36, LDLR
PMC6651415 F5: BIK, BCL2L10, FAS, RIPK2, TNF, BCL2L2
PMC6651423 F2: MYD88, NEK7, NLRP3, FADD, RIPK1, TLR4
PMC6652073 F6: COQ5, COQ3, COQ2, COQ7, COQ6
PMC6652118 F1: MAVS, TBK1, IRF3, IRAK1, IRF7
PMC6813538 F8: LYN, CD79A, CD19, BCL10, BCL2, BTK, PLCG2, MALT1
PMC6652233 F3: MYD88, TRAF6, IRF3, CD14, TLR5, TLR4, TLR3
PMC5979467 F2: DIABLO, BAD, XIAP, FAS, FADD, BID, CS
PMC6657359 F7: SHOX2, HCN4, HAND2, ISL1, NKX2-5, TBX3, TBX18
PMC7465134 F1: CASP9, BAX, CASP3, CDK1, MDM2
PMC6658002 F2: CYLD, TRAF5, TRADD, FADD, TRAF2, MLKL
PMC6658002 F3: STAT2, IRF9, FADD, TNF, MLKL, TLR4, TLR3
PMC314152 F7: CXCR4, IRAK1, REL, TRAF2, RELB
PMC6660834 F1: SFRP5, APC, LRP6, LRP5, RAC1, NLK
PMC6661007 F2: STIM1, ORAI1, BRAF, HIF1A, VEGFA
PMC6661007 F3: CXCL10, CXCL12, STAT3, NLRP3, CXCL1
PMC6304368 F7: STAT2, STAT3, IRF3, IRF9, IRF7, TYK2, IFNAR2, TLR3
PMC6741997 F8: CDK6, CDK5, CDK4, CDK2, SOD1
PMC6666404 F4: AR, IL10, TRA, MAPT, WAS, GLS
PMC3434281 F6: TGFB1, SMAD3, SMAD2, SMAD4, SMAD7
PMC6667643 F2: CSF1, STAT3, GAD1, MIF, PLG, POLI
PMC6667682 F2: PDHB, SDHB, MAEA, SDHC, SDHA
PMC6667928 F2: APCS, SYK, CAV1, NLRP3, TLR4
PMC6668073 F4: MYCN, SMO, PTCH2, SUFU, PTCH1, GLI2, GLI1, GLI3
PMC6897284 F3: ACLY, IRS1, PARP1, IGF1, SIRT1
PMC6668488 F7: BET1, FABP5, NDUFAF5, ADAM10, ATP6V1H, ARFGAP3
PMC6670099 F10: PC, DGAT1, FAS, LPCAT2, LPA
PMC6672053 F4: FANCM, FANCD2, BRCA1, BRCA2, ATR
PMC3138766 F6: SOCS3, STAT5B, SPI1, STAT3, ABL1, STAT5A, JAK2
PMC6675248 F2: RHEB, NF1, PTEN, TSC2, TSC1, PDK1
PMC7779278 F1: IRS1, ACY1, PDK4, CD36, UNKL, PDC, FOXO1
PMC5649368 F3: DES, AR, SRC, FAS, EGFR, EZH2
PMC6676405 F2: SRC, PXN, ERBB2, FGFR1, BCL2, CRK, BRAF, EGFR
PMC6676540 F5: ARF3, ARF1, BIN2, BAK1, ARF6, HK3, ARR3
PMC6676786 F3: SMAD3, POSTN, SMAD2, SMAD4, SRF, NOX4, TCF21, TGFBR1
PMC5453983 F3: CDKN1A, E2F1, E2F2, E2F3, E2F5, FOXM1, LIN54
PMC6678087 F3: MLH1, MGMT, HGD, HP, BRAF, KRAS
PMC6678315 F2: BCR, CD40, BCL10, BTK, REL, PLCG2, MALT1
PMC7583029 F1: MOS, NR1I3, CA1, MVP, KLHL27, MVD
PMC4233036 F2: MDC1, IFNG, ATM, BRCA2, ATR
